Organism: Bos taurus
Source: Gene Ontology annotations
Aspect: biological process
Evidence codes: IBA biological aspect of ancestor; IEA electronic annotation; ISS sequence or structural similarity

Genes annotated directly (3):
- CDH2 (cadherin 2): involved in, ISS
- KLHL12 (kelch like family member 12): involved in, ISS
- SOX8 (SRY-box transcription factor 8): involved in, IBA

Genes annotated directly: involved in, IEA (5):
- NOLC1 (nucleolar and coiled-body phosphoprotein 1)
- PEF1 (penta-EF-hand domain containing 1)
- SNAI2 (snail family transcriptional repressor 2)
- KBTBD8 (kelch repeat and BTB domain containing 8)
- TCOF1 (treacle ribosome biogenesis factor 1)

Further genes annotated to more specific terms (14):
- ACVR1 (activin A receptor type 1)
- EDN1 (endothelin 1)
- EDNRA (endothelin receptor type A)
- FN1 (fibronectin 1)
- HAND2
- HTR2B (5-hydroxytryptamine receptor 2B)
- JAG1 (jagged canonical Notch ligand 1)
- NRP1 (neuropilin 1)
- NRP2 (neuropilin 2)
- PHACTR4 (phosphatase and actin regulator 4)
- PHOX2B (paired like homeobox 2B)
- SEMA3A (semaphorin 3A)
- SEMA3C (semaphorin 3C)
- SOX10 (SRY-box transcription factor 10)

GO term: neural crest cell development
The process aimed at the progression of a neural crest cell over time, from initial commitment of the cell to its specific fate, to the fully functional differentiated cell.
Identifier: GO:0014032
Parent terms: is a stem cell development; part of neural crest cell differentiation
Child terms with annotated genes: neural crest cell migration (13); cardiac neural crest cell development involved in heart development (4)
